Gene list: DG(22:4n6/0:0/22:6n3)
Species: Homo sapiens
Database: Harmonizome dataset HMDB Metabolites of Enzymes
Link: http://www.hmdb.ca/metabolites/HMDB56358
Set type: metabolite
Association: protein-metabolite associations by manual literature curation
Measurement: association by literature curation

Genes (108):
- RAF1 (Raf-1 proto-oncogene, serine/threonine kinase)
- DGKG (diacylglycerol kinase gamma)
- PLPP2 (phospholipid phosphatase 2)
- TNS2 (tensin 2)
- PRKCA (protein kinase C alpha)
- LIPC (lipase C, hepatic type)
- PGS1 (phosphatidylglycerophosphate synthase 1)
- PRKCI (protein kinase C iota)
- TRPC3 (transient receptor potential cation channel subfamily C member 3)
- GAL3ST1 (galactose-3-O-sulfotransferase 1)
- PLCD4 (phospholipase C delta 4)
- UNC13A (unc-13 homolog A)
- LIPG (lipase G, endothelial type)
- PRKCH (protein kinase C eta)
- RAPGEF2 (Rap guanine nucleotide exchange factor 2)
- RASGRP1 (RAS guanyl releasing protein 1)
- DGKA (diacylglycerol kinase alpha)
- LIPE (lipase E, hormone sensitive type)
- KSR2 (kinase suppressor of ras 2)
- DGKQ (diacylglycerol kinase theta)
- DGKD (diacylglycerol kinase delta)
- PNPLA4 (patatin like domain 4, phospholipase and triacylglycerol lipase)
- UNC13C (unc-13 homolog C)
- PRKCB (protein kinase C beta)
- AGK (acylglycerol kinase)
- BRAF (B-Raf proto-oncogene, serine/threonine kinase)
- CEL (carboxyl ester lipase)
- DGKE (diacylglycerol kinase epsilon)
- TRPC6 (transient receptor potential cation channel subfamily C member 6)
- PRKCD (protein kinase C delta)
- TRPC7 (transient receptor potential cation channel subfamily C member 7)
- PRKCE (protein kinase C epsilon)
- PLCZ1 (phospholipase C zeta 1)
- DGKH (diacylglycerol kinase eta)
- PLCB3 (phospholipase C beta 3)
- CDC42BPA (CDC42 binding protein kinase alpha)
- PNLIPRP1 (pancreatic lipase related protein 1)
- PRKCQ (protein kinase C theta)
- DGAT2 (diacylglycerol O-acyltransferase 2)
- DAGLA (diacylglycerol lipase alpha)
- DGKI (diacylglycerol kinase iota)
- CIT (citron rho-interacting serine/threonine kinase)
- DEF8 (differentially expressed in FDCP 8 homolog)
- KSR1 (kinase suppressor of ras 1)
- LIPF (lipase F, gastric type)
- PLCB4 (phospholipase C beta 4)
- PCYT1A (phosphate cytidylyltransferase 1A, choline)
- ARHGEF28 (Rho guanine nucleotide exchange factor 28)
- ARHGEF2 (Rho/Rac guanine nucleotide exchange factor 2)
- CDS1 (CDP-diacylglycerol synthase 1)
- DGAT2L6 (diacylglycerol O-acyltransferase 2 like 6)
- ARAF (A-Raf proto-oncogene, serine/threonine kinase)
- AWAT1 (acyl-CoA wax alcohol acyltransferase 1)
- VAV3 (vav guanine nucleotide exchange factor 3)
- PLPP3 (phospholipid phosphatase 3)
- MOGAT1 (monoacylglycerol O-acyltransferase 1)
- CHPT1 (choline phosphotransferase 1)
- PLCB1 (phospholipase C beta 1)
- ARHGAP29 (Rho GTPase activating protein 29)
- PRKD2 (protein kinase D2)
- CDC42BPG (CDC42 binding protein kinase gamma)
- PITPNM1 (phosphatidylinositol transfer protein membrane associated 1)
- PRKCG (protein kinase C gamma)
- MOGAT3 (monoacylglycerol O-acyltransferase 3)
- PLCH2 (phospholipase C eta 2)
- CDC42BPB (CDC42 binding protein kinase beta)
- VAV2 (vav guanine nucleotide exchange factor 2)
- STAC3 (SH3 and cysteine rich domain 3)
- RASGRP4 (RAS guanyl releasing protein 4)
- SLC27A1 (solute carrier family 27 member 1)
- GMIP (GEM interacting protein)
- PRKCZ (protein kinase C zeta)
- RASGRP2 (RAS guanyl releasing protein 2)
- PLCB2 (phospholipase C beta 2)
- MOGAT2 (monoacylglycerol O-acyltransferase 2)
- PLCD3 (phospholipase C delta 3)
- DAGLB (diacylglycerol lipase beta)
- PNPLA2 (patatin like domain 2, triacylglycerol lipase)
- ROCK2 (Rho associated coiled-coil containing protein kinase 2)
- PNLIPRP3 (pancreatic lipase related protein 3)
- AWAT2 (acyl-CoA wax alcohol acyltransferase 2)
- PLCD1 (phospholipase C delta 1)
- PLEKHM3 (pleckstrin homology domain containing M3)
- CDS2 (CDP-diacylglycerol synthase 2)
- PRKD1 (protein kinase D1)
- SGMS1 (sphingomyelin synthase 1)
- PLCE1 (phospholipase C epsilon 1)
- PRKD3 (protein kinase D3)
- DGKK (diacylglycerol kinase kappa)
- PLCH1 (phospholipase C eta 1)
- AKAP13 (A-kinase anchoring protein 13)
- LPL (lipoprotein lipase)
- PLEKHM1 (pleckstrin homology and RUN domain containing M1)
- ROCK1 (Rho associated coiled-coil containing protein kinase 1)
- SGMS2 (sphingomyelin synthase 2)
- PLPP1 (phospholipid phosphatase 1)
- RASSF1 (Ras association domain family member 1)
- PLCG2 (phospholipase C gamma 2)
- PNPLA3 (patatin like domain 3, 1-acylglycerol-3-phosphate O-acyltransferase)
- CDIPT (CDP-diacylglycerol--inositol 3-phosphatidyltransferase)
- ARHGAP45 (Rho GTPase activating protein 45)
- MYO9B (myosin IXB)
- DGAT1 (diacylglycerol O-acyltransferase 1)
- PNLIPRP2 (pancreatic lipase related protein 2 (gene/pseudogene))
- PNLIP (pancreatic lipase)
- UNC13B (unc-13 homolog B)
- PLCG1 (phospholipase C gamma 1)
- DGKB (diacylglycerol kinase beta)
